mismatched DNA binding
Escherichia coli K-12, Gene Ontology annotations

Binding to a double-stranded DNA region containing one or more mismatches.

Identifier: GO:0030983
Synonyms: mispair binding; mispaired DNA binding
Parent terms: is a double-stranded DNA binding
Child terms with annotated genes: DNA insertion or deletion binding (1); adenine/cytosine mispair binding (1); adenine/guanine mispair binding (1)
Aspect: molecular function
Evidence codes: IBA biological aspect of ancestor; IDA direct assay; IEA electronic annotation; IPI physical interaction

Genes annotated directly (2):
- mutS (DNA mismatch repair protein MutS): enables, IDA PMID:11048711; IDA PMID:3014530; IEA; IBA
- mutL (DNA mismatch repair protein MutL): enables, IEA

Complexes and other annotated entities (1):
- MutS DNA mismatch repair complex: enables, IPI PMID:21666597

Further genes annotated to more specific terms (2):
insI1, mutY
